Set: MP_ABNORMAL_OCULAR_FUNDUS_MORPHOLOGY
Species: Mus musculus
Database: MSigDB 2026.2.Mm, Mammalian Phenotype Ontology
Description: any structural anomaly of the posterior concave interior of the eye, consisting of the retina, the choroid, the posterior segment of the sclera, the optic disk, and blood vessels, visible by an ophthalmoscope
Exact source: MP:0002864

Members (1372):
1700088E04Rik, 2310057M21Rik, 2510009E07Rik, 2900026A02Rik, 4930444P10Rik, 9930012K11Rik, AA986860, Aak1, Abca1, Abca13, Abca4, Abcb11, Abcb5, Abcc6, Abcg8, Abhd11, Abhd17b, Abi2, Abitram, Acads, Acbd5, Ace2, Acer1, Ackr3, Acmsd,
Aco1, Actn4, Actrt3, Adam15, Adam17, Adam9, Adamtsl4, Adgrf1, Adgrg1, Adgrg7, Adgrl4, Adipor1, Adora2b, Adrb2, Adsl, Aff2, Agpat3, Agtpbp1, Ahcyl1, Ahi1, Ahr, Ahrr, Ahsa1, Ahsa2, Aif1,
Aif1l, Aifm1, Aipl1, Aire, Akap13, Aktip, Alas1, Alcam, Aldh16a1, Aldh1a3, Aldh1l1, Aldoa, Alkbh1, Alms1, Alpl, Ambra1, Amigo1, Amigo2, Amt, Angpt2, Angptl4, Ankle2, Ankrd10, Ankrd13c, Ankrd27,
Anks1, Anpep, Anxa3, Aoc1, Ap1ar, Ap1g1, Ap1s2, Ap3d1, Ap4e1, Apaf1, Aph1a, Apoe, App, Aprt, Aqp6, Arap1, Arb2a, Arf3, Arhgap18, Arhgap25, Arhgap35, Arhgef11, Arhgef15, Arhgef18, Arhgef2,
Arhgef40, Arid4b, Arl2bp, Arl3, Arl6, Arl6ip1, Arl6ip6, Arrdc1, Arrdc5, Arsg, Arsk, Arvcf, Asb2, Asic2, Asic3, Aspa, Aspn, Asrgl1, Asxl2, Atf3, Atf6, Atg2b, Atg4b, Atg7, Atoh7,
Atp10a, Atp13a3, Atp13a4, Atp1b1, Atp1b2, Atp5mc2, Atp6v1h, Atp8a2, Atp8b1, Atp9a, Atxn7, Atxn7l3, AU040320, Axin2, Bace2, Bach2, Bag5, Bahd1, Barhl2, Bbip1, Bbox1, Bbs1, Bbs10, Bbs12, Bbs2,
Bbs4, Bbs5, Bbs7, Bcap29, Bcar3, Bccip, Bcl2, Bcl7a, Bcl7b, Bcorl1, Best1, Bex2, Bhlhe22, Bhlhe23, Bicdl1, Bicral, Birc6, Bloc1s4, Bloc1s5, Bltp1, Bmp4, Bmp7, Bmper, Bmpr1b, Bms1,
Bnip3, Borcs7, Brd4, Bscl2, Bsg, Bsn, Btbd19, Btbd8, C1qtnf5, C2cd5, C3, C3ar1, Cabp4, Cacna1f, Cacna2d2, Cacna2d4, Cacng7, Calb1, Calcoco1, Calhm4, Cant1, Capn12, Card14, Carmil2, Casp2,
Casp3, Cbl, Cbs, Cc2d2a, Ccbe1, Ccdc125, Ccdc14, Ccdc181, Ccdc25, Ccdc28b, Ccdc34, Ccdc66, Ccdc88a, Ccl2, Ccnd1, Ccnt2, Ccr2, Cct2, Cct5, Cd163, Cd300a, Cd320, Cd36, Cd46, Cd82,
Cdc123, Cdc42, Cdc42ep1, Cdh13, Cdhr1, Cdk20, Cdk5rap2, Cdk5rap3, Cdkn1b, Cdkn1c, Cdkn2a, Cdnf, Cdsn, Celsr1, Cep135, Cep19, Cep250, Cep290, Cep63, Cep76, Cep78, Cerkl, Cfap418, Cfap97d1, Cfh,
Chd7, Chic1, Chm, Chordc1, Chpf, Chrnd, Chst10, Chsy1, Cidea, Cidec, Cisd2, Ckap5, Clca2, Clcc1, Clcn2, Clcn3, Clcn7, Clcnkb, Cldn12, Clic4, Clk1, Cln3, Cln6, Cln8, Clpsl2,
Cluh, Cmpk1, Cnga1, Cnga3, Cngb1, Cngb3, Cnot6l, Col18a1, Col1a2, Col27a1, Col28a1, Col2a1, Col4a1, Colgalt2, Copb2, Cox14, Cp, Cpap, Cr1l, Crb1, Crb2, Crisp3, Crocc, Crx, Crybb1,
Cs, Csk, Csnk1g2, Csnk2a1, Cst6, Cstb, Cstdc3, Cstf3, Ctnna1, Ctns, Ctsd, Ctsh, Cul4a, Cul9, Cwc27, Cx3cr1, Cyb561, Cyb561a3, Cyp4f14, Cyp4f16, Cyp4v3, Cyp7a1, Cyp7b1, Cyria, Cyrib,
D16Ertd472e, D630023F18Rik, Dab1, Dapl1, Dazap1, Dazap2, Dbn1, Dbnl, Dcaf15, Dcaf5, Dcaf7, Dcaf8, Dcbld2, Dcc, Dct, Ddit4, Dhdds, Dhx16, Dhx40, Dhx8, Dicer1, Dis3, Dixdc1, Dkk1, Dll4,
Dmd, Dnai7, Dnajb11, Dnajc27, Dnajc5, Dnase1l2, Dnd1, Dner, Dnm1l, Dpm3, Dpp3, Dram2, Dscam, Dscaml1, Dst, Dtnbp1, Dusp11, Dusp8, Dyrk1b, E2f1, Ebf2, Eef1d, Efcab14, Efemp1, Egfl7,
Egflam, Egln3, Egr1, Eif2b4, Eif2b5, Eif3f, Eif4g1, Eif4h, Elapor1, Elk3, Elk4, Ell2, Elovl2, Elovl4, Elovl5, Elp1, Elp4, Emc8, Emg1, Eml1, Eml2, Endou, Enkd1, Enpp1, Eogt,
Epas1, Epb41l5, Epc2, Epg5, Ephb2, Ephx2, Epor, Eps8l1, Erc2, Ercc1, Ercc6, Ercc8, Esm1, Esyt2, Etfb, Evc2, Evi5l, Ezr, F3, Fa2h, Fads6, Fah, Fam117b, Fam120a, Fam135a,
Fam151b, Fam161a, Fam162a, Fam168a, Fancd2, Fanci, Farp1, Fasl, Fastkd2, Fat1, Fat3, Fbn2, Fbp2, Fbrsl1, Fbxl3, Fbxw17, Fbxw9, Fdx1, Fer, Fezf2, Fgd5, Fgf13, Fgf2, Fgf23, Fgf9,
Fgfr1op2, Fhip2a, Fign, Fkbp1b, Fkrp, Flywch2, Fmc1, Fmr1, Fndc3a, Fos, Foxd1, Foxd2, Foxe3, Foxf2, Foxg1, Foxk2, Foxn2, Foxn4, Foxo3, Frem1, Frem2, Frmd4a, Fscb, Fscn2, Fst,
Ftsj1, Fubp1, Fyn, Fzd4, G3bp1, Gabpb2, Gabrg2, Galk2, Gapdh, Garin4, Gas1, Gdf11, Gdf2, Gdf5, Gdf6, Gdi2, Gfpt2, Ggps1, Gimap7, Ginm1, Gins4, Gja10, Gja8, Gjc3, Gjd2,
Gje1, Gkap1, Gli3, Glycam1, Gmps, Gna13, Gnat1, Gnat2, Gnb1, Gnb1l, Gnb2, Gnb3, Gnb4, Gng12, Gngt1, Gngt2, Gnpat, Gnptab, Gpaa1, Gpatch3, Gphn, Gpr143, Gpr25, Gpr34, Gpr75,
Gpsm2, Grhl3, Grip1, Grk1, Grm8, Grn, Gsr, Gsta4, Gstz1, Gt(ROSA)26Sor, Gtf2ird1, Gtpbp2, Guca1a, Gucy1a1, Gucy2e, Gulo, Gxylt2, H2ax, H4c1, Hacd1, Hacd3, Hadha, Hbs1l, Hcar1, Hcfc2,
Hdac2, Herc1, Hes1, Hes5, Hibadh, Hipk3, Hkdc1, Hltf, Hmcn1, Hmga1, Hmgb1, Hmmr, Hnf4a, Hnrnpab, Hpd, Hpdl, Hps1, Hps3, Hps4, Hps5, Hps6, Hr, Hrh4, Hs2st1, Hs6st1,
Hsd17b1, Hsf1, Hsp90aa1, Icam1, Id3, Idh3a, Idh3b, Idi1, Idua, Ier5l, Ifi27l2a, Ifit1bl2, Ift172, Ift56, Ift81, Igfbp3, Il18, Il25, Il6, Il9r, Impdh1, Impg1, Impg2, Inhbb, Ino80d,
Ins2, Insig1, Ints15, Ipo8, Iqcb1, Iqce, Iqcm, Iqsec3, Irf2bpl, Irf3, Irf7, Irs2, Irx5, Irx6, Ism1, Itga6, Itgb2, Itgb3, Itgb5, Itgb8, Itk, Jade3, Jam2, Jcad, Jmjd6,
Jtb, Kansl1l, Katnal1, Katnip, Kcnb1, Kcng1, Kcnh3, Kcnj15, Kcnv2, Kdm2b, Kirrel1, Kitl, Kl, Klf12, Klhl20, Klhl5, Klhl9, Klk13, Klk5, Krtap8-1, Kxd1, Kyat1, L1cam, Lactb, Lama1,
Lamb2, Lamc1, Lamc3, Lamp1, Lamtor5, Laptm4a, Large1, Large2, Lca5, Lca5l, Lct, Ldlr, Lef1, Lemd2, Lep, Lfng, Lgr4, Lhfpl2, Lhx2, Lif, Lig4, Limch1, Limk2, Lingo3, Lipt1,
Lmf1, Lmna, Lmo1, Lmo7, Loxl1, Lpar6, Lpcat1, Lpgat1, Lpp, Lrat, Lratd2, Lrfn5, Lrit3, Lrp11, Lrp5, Lrp6, Lrrc38, Lrrc51, Ltbp4, Ly6l, Lyn, Lypla1, Lyst, Lztfl1, Mab21l1,
Mab21l2, Macrod2, Man2b1, Map1b, Map3k1, Map7d3, Mapk8, Mapkap1, Mapkapk2, Mapt, Marcks, Marcksl1, Marveld3, Mbd2, Mbd5, Mboat4, Mccc1, Mcoln1, Mcph1, Mdh1b, Mdm1, Me2, Me3, Med1, Med25,
Med27, Mef2d, Megf10, Megf11, Mei4, Meis1, Mertk, Metap1, Mettl23, Mettl5, Mettl6, Mfrp, Mfsd2a, Mfsd8, Mib2, Mif4gd, Milr1, Mipol1, Mir124a-1, Mir124a-1hg, Mirc35hg, Mitf, Mkks, Mmd, Mmp11,
Mmp2, Mmp7, Mmp9, Mmrn2, Mndal, Mogat1, Mov10, Mpdz, Mpp2, Mpp4, Mrm2, Msantd2, Msh3, Msi1, Msi2, Msmb, Msx2, mt-Nd6, Mta1, Mtcl2, Mterf4, Mtf1, Mtg2, Mtmr12, Mtnr1a,
Myd88, Myh10, Myo10, Myo7a, Myrf, Nacc1, Naglu, Nav3, Nbas, Ncald, Ncam1, Ncoa6, Ncor2, Ncs1, Ndp, Ndufa8, Ndufs1, Ndufs7, Nectin1, Nectin3, Nedd4l, Nek1, Nell1, Neurod1, Neurod2,
Nfic, Ngfr, Nifk, Nipal2, Nlrp2, Nlrx1, Nmnat1, Nmt2, Nos1ap, Nos2, Nos3, Nosip, Nostrin, Notch1, Notch3, Notch4, Npepps, Nphp1, Nphp4, Nr1d1, Nr1h2, Nr2e1, Nr2e3, Nrarp, Nrde2,
Nrl, Nrp1, Nsdhl, Nsf, Nsmce1, Nsrp1, Nt5dc1, Ntn4, Ntrk2, Ntrk3, Nub1, Nubp2, Nudt13, Nudt5, Nup62, Nup93, Nxn, Nxnl1, Nxnl2, Oat, Opa1, Opa3, Oplah, Opn1mw, Opn1sw,
Opn4, Oprl1, Optc, Optn, Orai3, Ostf1, Otx1, Otx2, Pacsin1, Pank2, Panx1, Paox, Pard3, Pard3b, Parp1, Pax2, Pax6, Pbx4, Pcare, Pcdh15, Pcdhb9, Pcif1, Pcp4l1, Pcsk1, Pdcd1,
Pde4dip, Pde6a, Pde6b, Pde6c, Pde6d, Pde6g, Pdgfb, Pdgfc, Pdgfrb, Pdhb, Pdhx, Pdia6, Pdss1, Peak1, Peds1, Penk, Pepd, Per2, Pex1, Pfdn5, Pfkfb2, Pgam5, Phactr4, Phf20l1, Phlpp1,
Phykpl, Pias1, Pias2, Pign, Pigq, Pik3ca, Pin1, Pitx2, Pitx3, Pkia, Pkig, Pknox1, Plac8, Plat, Plekhm1, Plscr1, Plxna2, Plxna4, Plxnc1, Pmel, Pmepa1, Pnma8b, Pnpla2, Podxl, Pofut2,
Poglut1, Polr1a, Pom121, Pomgnt1, Porcn, Pou4f2, Pparg, Ppargc1a, Ppat, Ppfia2, Ppil1, Ppp1r13l, Ppp2cb, Ppp2r2b, Ppp4r3b, Ppt1, Ppt2, Prc1, Prcd, Prdm13, Prdm16, Prdm5, Prdm8, Prg2, Prickle3,
Primpol, Prkab1, Prkcq, Prkd3, Prnp, Prokr1, Prom1, Prom2, Prox1, Prpf3, Prpf31, Prpf8, Prph2, Prr35, Prss3b, Prss56, Psen2, Ptbp2, Ptf1a, Ptgr2, Ptgs2, Pth, Pth1r, Ptp4a1, Ptpn13,
Ptpn23, Ptpn6, Ptprb, Ptprf, Puf60, Pum1, Pxdn, Pygo2, Qars1, Rab11fip4, Rab23, Rab28, Rab3gap2, Rab5a, Rabgap1, Raf1, Rag1, Rap1gap2, Rapgef1, Rapgef2, Rarb, Rasa1, Rasgrp4, Rbbp4, Rbl2,
Rbm20, Rbm39, Rbp1, Rbp3, Rbp4, Rbpj, Rcc2, Rcn1, Rd3, Rdh10, Rdh12, Rdh13, Reep3, Reep6, Reln, Resp18, Retreg2, Retreg3, Rev3l, Rffl, Rfx7, Rgs9, Rho, Rhob, Rhoj,
Rimoc1, Riok3, Rlbp1, Rnf10, Rnf19b, Rnf223, Rnf38, Rnf44, Rnft2, Rnps1, Robo3, Rock2, Rom1, Ror2, Rorb, Rp1, Rp1l1, Rp2, Rpain, Rpe65, Rpgr, Rpgrip1, Rph3a, Rpl24, Rps6kc1,
Rpusd2, Rras2, Rs1, Rsbn1l, Rspo1, Rtbdn, Rtn4, Rundc3a, Rundc3b, Rwdd1, Rxfp2, Rxfp3, Rxra, Rxylt1, Rybp, S100a14, S100a3, S1pr3, Sag, Samd7, Sarnp, Sash1, Satb1, Satb2, Sav1,
Sbk1, Scg5, Scrib, Scyl1, Sdc2, Sdc4, Sdccag8, Sec14l4, Secisbp2, Sema3e, Sema4a, Sema6a, Septin2, Serpinc1, Serpinf1, Sesn1, Sgip1, Sh3pxd2b, Sh3rf1, Shisal1, Shox2, Shroom2, Sik3, Sirpa, Sirt1,
Sirt5, Sirt6, Six1, Six6, Skic8, Slc1a1, Slc1a3, Slc22a7, Slc24a1, Slc24a5, Slc25a1, Slc25a10, Slc25a24, Slc25a46, Slc27a3, Slc29a4, Slc2a5, Slc38a10, Slc38a8, Slc39a8, Slc44a1, Slc44a2, Slc44a3, Slc4a3, Slc4a5,
Slc4a7, Slc6a20a, Slc6a6, Slc7a11, Slc7a14, Slc9a8, Slit2, Slitrk6, Slx4, Smagp, Smoc1, Snrnp27, Sod1, Sod2, Sorbs2, Sorl1, Sort1, Sowaha, Sox2, Sox30, Sox4, Sox8, Sparc, Spata7, Spg21,
Spin1, Spink12, Spmip2, Spns2, Sppl2b, Spred1, Spred2, Spryd3, Sptan1, Sptlc3, Sptssb, Spz1, Sra1, Srd5a2, Sstr1, Sstr2, Stk35, Stk38, Stk38l, Stoml1, Stox2, Stra6, Strip2, Strn4, Stx1a,
Stx5a, Sun1, Supt20, Sv2b, Syde1, Syne2, Syngr3, Synrg, Syp, Syt8, Taco1, Taf6, Taok1, Tas2r102, Tat, Tatdn2, Tax1bp3, Tbc1d25, Tbc1d32, Tbc1d8, Tbcel, Tbl1xr1, Tbx3, Tcf4, Tcirg1,
Tead1, Ten1, Tenm2, Tfap2a, Tfap2b, Tfb1m, Tgds, Tgfa, Tgfb2, Tgfbi, Thbs4, Thnsl2, Thop1, Thra, Thrb, Thsd7a, Thtpa, Ticam1, Timm50, Timp3, Tlcd3b, Tle1, Tlr4, Tmcc2, Tmeff2,
Tmem106b, Tmem135, Tmem138, Tmem145, Tmem150b, Tmem161b, Tmem201, Tmem203, Tmem218, Tmem237, Tmem51, Tmem79, Tmem98, Tnks, Tnpo2, Tnrc18, Tonsl, Tpcn2, Tph2, Tpp1, Traf7, Trappc2b, Trappc6a, Trappc8, Trdmt1,
Trib2, Trim2, Trim3, Trim31, Trim39, Trim44, Trim59, Trim68, Trim9, Trip13, Trmt1, Trmt2a, Trp53, Trp53bp2, Trpm1, Tsc1, Tsfm, Tspan12, Tspan8, Tspo, Tspyl5, Ttc17, Ttc8, Ttll13, Ttll3,
Ttll4, Ttll5, Ttpa, Tub, Tube1, Tubgcp4, Tulp1, Txnip, Tyr, Ubash3a, Ubb, Ubc, Ube2a, Ube2d3, Ube3b, Ube3c, Ube3d, Ubl4b, Ubr7, Ubtf, Uchl3, Uggt1, Ugt2b38, Unc119, Unc80,
Uroc1, Ush1c, Ush2a, Uso1, Usp45, Vangl2, Vax2, Vcan, Vegfa, Vldlr, Vps13b, Vps33a, Vps35, Vps36, Vps37d, Vstm2l, Vstm4, Vsx1, Vsx2, Vwa8, Wbp1, Wdr27, Wdr45, Wdr81, Wdsub1,
Whrn, Wipi1, Wipi2, Wiz, Wnt3a, Wrnip1, Wsb2, Wwtr1, Xpo4, Xrcc5, Xxylt1, Yae1d1, Yap1, Ydjc, Yipf5, Yju2, Ywhab, Ywhaq, Ywhaz, Zbtb16, Zbtb24, Zbtb5, Zdhhc14, Zdhhc16, Zdhhc5,
Zfc3h1, Zfp160, Zfp280c, Zfp329, Zfp395, Zfp422, Zfp445, Zfp459, Zfp503, Zfp580, Zfp592, Zfp69, Zfp729b, Zfp827, Zfp830, Zfp871, Zfp930, Zfpl1, Zmym2, Zp3r, Zscan10, Zscan21
